Organism: Homo sapiens
Source: Harmonizome dataset CTD Gene-Chemical Interactions
Set type: chemical
Association: gene-chemical associations by manual literature curation
Measurement: association by literature curation

Genes (11):
- TIMP1 (TIMP metallopeptidase inhibitor 1)
- MAPK1 (mitogen-activated protein kinase 1)
- BDKRB1 (bradykinin receptor B1)
- CREB3L3 (cAMP responsive element binding protein 3 like 3)
- PARP1 (poly(ADP-ribose) polymerase 1)
- MAPK3 (mitogen-activated protein kinase 3)
- CXCL8 (C-X-C motif chemokine ligand 8)
- CNR1 (cannabinoid receptor 1)
- OPRL1 (opioid related nociceptin receptor 1)
- TNF (tumor necrosis factor)
- AKT1 (AKT serine/threonine kinase 1)

Set: AM 251
Link: http://ctdbase.org/detail.go?type=chem&acc=C103505
